Organism: Homo sapiens
Source: Harmonizome dataset CTD Gene-Chemical Interactions
Set type: chemical
Association: gene-chemical associations by manual literature curation
Measurement: association by literature curation

Genes (56):
MMP13, UGT1A9, NFE2L2, SHBG, NGFR, UGT1A10, RB1, ODC1, CASP9, STAT3, ALK, MAPK1, SOD2, HSD11B2, BID, MYC, CASP3, PTGS2, VEGFA, IL1B, FPR1, TP53, ESR1, CCL5, TRPV1,
CASP10, JUN, NGF, TNFRSF10B, UGT1A1, AFP, CCND1, IGF1R, ALOX12, IGF1, MAPK3, TNF, ALOX5, ERBB2, HMOX1, CDKN2A, TSHB, CDH1, LHB, TNFSF10, UGT1A8, FOS, ALOX15, FAS, AR,
CRYAB, BAX, FASLG, CASP8, AKT1, UGT1A7

Gene set: Masoprocol
Link: http://ctdbase.org/detail.go?type=chem&acc=D009637
